GO term: heterotrimeric G-protein complex
Species: Bos taurus
Database: Gene Ontology annotations
Description: Any of a family of heterotrimeric GTP-binding and hydrolyzing proteins; they belong to a superfamily of GTPases that includes monomeric proteins such as EF-Tu and RAS. Heterotrimeric G-proteins consist of three subunits; the alpha subunit contains the guanine nucleotide binding site and possesses GTPase activity; the beta and gamma subunits are tightly associated and function as a beta-gamma heterodimer; extrinsic plasma membrane proteins (cytoplasmic face) that function as a complex to transduce signals from G protein-coupled receptors to an effector protein.
Identifier: GO:0005834
Parent terms: is a plasma membrane protein complex; is a GTPase complex; part of extrinsic component of cytoplasmic side of plasma membrane
Aspect: cellular component
Evidence codes: IBA biological aspect of ancestor; IDA direct assay; IEA electronic annotation

Genes annotated directly (3):
- GNB1 (G protein subunit beta 1): part of, IDA PMID:18403039; IBA; IEA
- GNB2 (G protein subunit beta 2): part of, IDA PMID:1543505; IBA; IEA
- GNG2 (G protein subunit gamma 2): part of, IDA PMID:18403039; IDA PMID:2122451; IEA; IBA

Genes annotated directly: part of, IEA; IBA (14):
A0A3Q1N9C3 GNAI1 GNAS GNAT1 GNG11 GNG12 GNG13 GNG14 GNG3 GNG5 GNG7 GNG8 GNGT1 GNGT2

Genes annotated directly: part of, IEA (7):
- GNAI2 (G protein subunit alpha i2)
- GNAQ (G protein subunit alpha q)
- GNB4 (G protein subunit beta 4)
- GNG10 (G protein subunit gamma 10)
- GNG4 (G protein subunit gamma 4)
- GPR88 (G protein-coupled receptor 88)
- LOC104968964 (guanine nucleotide-binding protein G(I)/G(S)/G(O) subunit gamma-5)

Genes annotated directly: part of, IBA; IEA (6):
GNA12, GNA13, GNA15, GNAL, GNAT3, GNB3

Genes annotated directly: part of, IBA (4):
GNA11, GNA14, GNAO1, GNAT2
